Gene set: GOBP_REGULATION_OF_STEROL_TRANSPORT
Species: Homo sapiens
Database: MSigDB 2026.2.Hs, GO biological process
Description: regulation of sterol transport
Exact source: GO:0032371

Members (81):
OSBPL6 TTC39B MIR206 PCSK9 EGF LDLRAP1 PTCH1 ABCA3 SCP2 APOE TREM2 NR1H3 MAPK3 MIR145 ABCA7 VAPA TMEM97 MIR9-1 MIR19B1 LAMTOR1 APOC3 PPARG CES1 CAV1 NUS1
GSK3A ZDHHC8 ABCG4 RXRA APOA2 ABCA2 MIR148A MIR302A MIR144 SIRT1 MIR27A GSK3B ARV1 PLTP SHH MIR758 EEPD1 MPO ABCA12 APOC2 NR1H2 APOA1 YJEFN3 NFKB1 MIR185
MIR613 LIPG PLA2G10 ANXA2 ABCG1 LRP1 TSPO NFKBIA MIR27B MIR301B ABCA5 MIR33A MIR128-1 MIR33B ABCB4 ABCA13 PLA2G2A ABCA8 MIR17 ABCA1 APOC1 CETP MIR93 ADIPOQ NAXE
MIR130B APOA4 GPS2 SREBF2 PON1 MIR26A1
